normal growth on galactose carbon source
Schizosaccharomyces pombe, PomBase single-locus phenotype annotations

A vegetative cell population growth phenotype in which cells grow normally (i.e. indistinguishably from wild type) in a medium containing galactose as the carbon source.

Identifier: FYPO:0003731
Synonyms: normal cell population growth on galactose carbon source; normal vegetative cell population growth on galactose carbon source
Parent terms: is a normal vegetative cell population growth

Genes whose perturbation gives this phenotype (6):
- tgd1 (nucleotide-sugar 4,6-dehydratase): gal102delta (deletion, cell growth assay) PMID:42030144
- dbp2 (DEAD-box ATP-dependent RNA helicase DBP2): dbp2-i2delta (partial_nucleotide_deletion, Not assayed or wild type, cell growth assay) PMID:26670050
- gal10 (UDP-glucose 4-epimerase/aldose 1-epimerase Gal10): gal10delta (deletion, cell growth assay) PMID:42030144
- pth4 (translation release factor): pth4delta (deletion, cell growth assay) PMID:23892058
- oxa101 (translocase Oxa101): oxa101delta (deletion, cell growth assay) PMID:16911509
- pth3 (peptide release factor): pth3delta (deletion, cell growth assay) PMID:23892058
